Organism: Homo sapiens
Source: Enrichr library PFOCR Pathways 2023
Set type: genes read from a pathway figure of a published paper
Resource: https://pfocr.wikipathways.org/

Genes (11):
LATS1, LATS2, MAK, MST1, PTPN14, TAFAZZIN, TEAD1, TEAD2, TEAD3, TEAD4, VGLL4

Gene list: PMC7406690 F2
Study: PMC7406690
